Tetrabutylammonium fluoride trihydrate
Homo sapiens, DSigDB

Evidence: text mining of abstracts

Genes named with it (1):
- BBS9 (Bardet-Biedl syndrome 9): PMID 22268361, 22967590, 22727328, 20153704, 22799196
